Organism: Homo sapiens
Source: Harmonizome dataset GO Biological Process Annotations 2015
Set type: biological process

Genes (174):
ADORA1 ADRA1B ADRA2A AGAP2 AKT1 ANAPC1 ANAPC10 ANAPC11 ANAPC2 ANAPC4 ANAPC5 ANAPC7 ANXA2 APC APOA2 APOC1 APOC3 ATG7 ATM ATP2B4 ATRAID AZIN1 AZIN2 BAG5 BAG6
BANP BCL2 BSCL2 BUB1 BUB1B BUB3 CCAR2 CDC16 CDC20 CDC23 CDC26 CDC27 CDK5RAP3 CENPF CHMP4A CHMP4B CIDEA CLN3 CNR1 CRTC3 CSNK2A1 CSNK2A2 CST3 DAB2IP DAP
DDIT4 DEDD DFFA DHX34 EGFR EGLN1 FBP1 FBXO43 FBXO5 FHIT FLNA FMN2 FURIN FYN GABARAPL2 GATA4 GIPC1 GPLD1 GRIN2A GRIN2C GSK3A GZMA HCAR2 HDAC4 HERC1
HFE HP HSP90AB1 HTR2B IER3 IL10 IL1B INS IRAK3 KIF25 KLHL22 LRPPRC LZTS1 MAD1L1 MAD2L1 MAD2L2 MAPK7 MDM4 MT3 MTMR2 MTOR MYCBP2 N4BP1 NBAS NELL1
NOS2 NPC1 NRBP2 NRG1 OPHN1 PABPC1 PARK7 PBK PDCL3 PDE3B PIK3CG PINK1 PLIN5 PLK1 PML PPARA PPARGC1A PRKAA1 PRKCG PSEN1 PSMF1 PSMG2 PTPN3 QSOX1 RASIP1
RELA RGP1 RIC1 RNF5 RUBCN SCFD1 SECISBP2 SENP1 SERPINB12 SERPINE2 SF3B3 SHH SIRT2 SLIRP SMAD3 SMAD4 SNX12 SNX3 STAT3 STIL SUFU SVIP TAF9 TBC1D14 TEX14
TIGAR TIMP1 TIMP2 TIMP3 TIMP4 TLK2 TNF TOB1 TP53 TPR TRIM39 TRIM40 TTK UBE2C UBE2D1 UBE2E1 UBXN1 USP14 USP44 WAC WDR6 WNT1 ZKSCAN3 ZNF207

Gene list: negative regulation of catabolic process
Any process that stops, prevents, or reduces the frequency, rate or extent of the chemical reactions and pathways resulting in the breakdown of substances. (Gene Ontology, GO_0009895)
Link: http://amigo.geneontology.org/amigo/term/GO:0009895
